Disease: hypomagnesemia, seizures, and intellectual disability
Species: Homo sapiens
Database: GenCC gene-disease validity submissions
Identifier: MONDO:0014631

Genes (1):
- TRPM7 (transient receptor potential cation channel subfamily M member 7): moderate (autosomal dominant, Ambry Genetics)
